Organism: Homo sapiens
Source: Probes & Drugs

Targets (4):
- PTGER1 (prostaglandin E receptor 1): cellular pActivity 7.42
- PTGER3 (prostaglandin E receptor 3): cellular pActivity 6.73
- PTGFR (prostaglandin F receptor): biochemical pActivity 8.7
- TBXA2R (thromboxane A2 receptor): cellular pActivity 6.29

Compound: PD021292
